# GOBP_MICROTUBULE_POLYMERIZATION

Organism: Homo sapiens
Source: MSigDB 2026.2.Hs, GO biological process

microtubule polymerization

Members (100):
- BLOC1S2 (biogenesis of lysosomal organelles complex 1 subunit 2)
- TUBA1A (tubulin alpha 1a)
- CDH5 (cadherin 5)
- HAUS3 (HAUS augmin like complex subunit 3)
- TPPP (tubulin polymerization promoting protein)
- SKA1 (spindle and kinetochore associated complex subunit 1)
- NIN (ninein)
- TPX2 (TPX2 microtubule nucleation factor)
- CAMSAP1 (calmodulin regulated spectrin associated protein 1)
- DRG1 (developmentally regulated GTP binding protein 1)
- CLASP2 (cytoplasmic linker associated protein 2)
- SLAIN1 (SLAIN family member 1)
- SSNA1 (SS nuclear autoantigen 1)
- CDK5RAP2 (CDK5 regulatory subunit associated protein 2)
- TUBB1 (tubulin beta 1 class VI)
- CNP (2',3'-cyclic nucleotide 3' phosphodiesterase)
- TPPP3 (tubulin polymerization promoting protein family member 3)
- TUBGCP5 (tubulin gamma complex component 5)
- HAUS6 (HAUS augmin like complex subunit 6)
- HAUS4 (HAUS augmin like complex subunit 4)
- STMN2 (stathmin 2)
- SNCA (synuclein alpha)
- PCNT (pericentrin)
- GBA2 (glucosylceramidase beta 2)
- CAV3 (caveolin 3)
- TUBGCP6 (tubulin gamma complex component 6)
- HAUS8 (HAUS augmin like complex subunit 8)
- RPS3 (ribosomal protein S3)
- PRUNE1 (prune exopolyphosphatase 1)
- CEP192 (centrosomal protein 192)
- FES (FES proto-oncogene, tyrosine kinase)
- CKAP5 (cytoskeleton associated protein 5)
- DYRK1A (dual specificity tyrosine phosphorylation regulated kinase 1A)
- ZNF207 (zinc finger protein 207)
- SLAIN2 (SLAIN family member 2)
- TUBG1 (tubulin gamma 1)
- MAPT (microtubule associated protein tau)
- RANBP9 (RAN binding protein 9)
- HAUS7 (HAUS augmin like complex subunit 7)
- MAPRE3 (microtubule associated protein RP/EB family member 3)
- MAP4 (microtubule associated protein 4)
- MAP7D3 (MAP7 domain containing 3)
- OCLN (occludin)
- CAMSAP2 (calmodulin regulated spectrin associated protein family member 2)
- PPP2CA (protein phosphatase 2 catalytic subunit alpha)
- NDEL1 (nudE neurodevelopment protein 1 like 1)
- NAV3 (neuron navigator 3)
- CLIP1 (CAP-Gly domain containing linker protein 1)
- PPP2CB (protein phosphatase 2 catalytic subunit beta)
- NUMA1 (nuclear mitotic apparatus protein 1)
- INPP5J (inositol polyphosphate-5-phosphatase J)
- TBCD (tubulin folding cofactor D)
- CAMSAP3 (calmodulin regulated spectrin associated protein family member 3)
- MAP2 (microtubule associated protein 2)
- HAUS5 (HAUS augmin like complex subunit 5)
- MAP1B (microtubule associated protein 1B)
- MZT1 (mitotic spindle organizing protein 1)
- TUBG2 (tubulin gamma 2)
- HAUS2 (HAUS augmin like complex subunit 2)
- TPPP2 (tubulin polymerization promoting protein family member 2)
- CDK5R1 (cyclin dependent kinase 5 regulatory subunit 1)
- TRPV4 (transient receptor potential cation channel subfamily V member 4)
- CPAP (centrosome assembly and centriole elongation protein)
- HSPA1B (heat shock protein family A (Hsp70) member 1B)
- NEDD1 (NEDD1 gamma-tubulin ring complex targeting factor)
- MZT2B (mitotic spindle organizing protein 2B)
- HDGFL3 (HDGF like 3)
- NME7 (NME/NM23 family member 7)
- GIT1 (GIT ArfGAP 1)
- TUBGCP4 (tubulin gamma complex component 4)
- HSPA1A (heat shock protein family A (Hsp70) member 1A)
- ARHGEF7 (Rho guanine nucleotide exchange factor 7)
- MZT2A (mitotic spindle organizing protein 2A)
- CSNK1D (casein kinase 1 delta)
- KIF21A (kinesin family member 21A)
- TUBGCP2 (tubulin gamma complex component 2)
- TOGARAM1 (TOG array regulator of axonemal microtubules 1)
- EML2 (EMAP like 2)
- TUBB4A (tubulin beta 4A class IVa)
- CFAP100 (cilia and flagella associated protein 100)
- CLASP1 (cytoplasmic linker associated protein 1)
- ACTB (actin beta)
- ANKRD53 (ankyrin repeat domain 53)
- GOLGA2 (golgin A2)
- CCDC57 (coiled-coil domain containing 57)
- PSRC1 (proline and serine rich coiled-coil 1)
- PDE4DIP (phosphodiesterase 4D interacting protein)
- MECP2 (methyl-CpG binding protein 2)
- HAUS1 (HAUS augmin like complex subunit 1)
- FGF13 (fibroblast growth factor 13)
- ARL2 (ARF like GTPase 2)
- PAK1 (p21 (RAC1) activated kinase 1)
- CLIP3 (CAP-Gly domain containing linker protein 3)
- DCTN1 (dynactin subunit 1)
- ABL1 (ABL proto-oncogene 1, non-receptor tyrosine kinase)
- MAPRE1 (microtubule associated protein RP/EB family member 1)
- AKAP9 (A-kinase anchoring protein 9)
- CCDC66 (coiled-coil domain containing 66)
- NDE1 (nudE neurodevelopment protein 1)
- TUBGCP3 (tubulin gamma complex component 3)

Exact source: GO:0046785
